Organism: Mus musculus
Source: miEAA, miRTarBase mature

microRNAs (1):
mmu-miR-7b-5p

microRNA set: Fam131b
